neural crest cell differentiation
Sus scrofa, Gene Ontology annotations

The process in which a relatively unspecialized cell acquires specialized features of a neural crest cell.

Identifier: GO:0014033
Parent terms: is a mesenchymal cell differentiation; is a stem cell differentiation
Child terms with annotated genes: neural crest cell development (28); neural crest cell fate commitment (4); cardiac neural crest cell differentiation involved in heart development (6)
Aspect: biological process
Evidence codes: IEA electronic annotation; ISS sequence or structural similarity

Genes annotated directly (1):
- MEF2C (myocyte enhancer factor 2C): involved in, ISS

Genes annotated directly: involved in, IEA (6):
- EDN1 (endothelin 1)
- EDNRA (endothelin receptor type A)
- FRZB (frizzled related protein)
- HTR2B (5-hydroxytryptamine receptor 2B)
- LRP6 (LDL receptor related protein 6)
- OTUD5 (OTU deubiquitinase 5)

Further genes annotated to more specific terms (27):
- FN1 (fibronectin 1)
- PITX2 (paired like homeodomain 2)
- KBTBD8 (kelch repeat and BTB domain containing 8)
- SOX8 (SRY-box transcription factor 8)
- ERBB4 (erb-b2 receptor tyrosine kinase 4)
- SOX9 (SRY-box transcription factor 9)
- HAND2 (heart and neural crest derivatives expressed 2)
- CORO1C (coronin 1C)
- SEMA3F (semaphorin 3F)
- SEMA3D (semaphorin 3D)
- JAG1 (jagged canonical Notch ligand 1)
- TCOF1 (treacle ribosome biogenesis factor 1)
- SOX10 (SRY-box transcription factor 10)
- SEMA3A (semaphorin 3A)
- SEMA3C (semaphorin 3C)
- CDH2 (cadherin 2)
- PHACTR4 (phosphatase and actin regulator 4)
- NRP1 (neuropilin 1)
- CDC42 (cell division cycle 42)
- RADIL (Rap associating with DIL domain)
- NRP2 (neuropilin 2)
- PHOX2B (paired like homeobox 2B)
- NOLC1 (nucleolar and coiled-body phosphoprotein 1)
- KLHL12 (kelch like family member 12)
- GSC (goosecoid homeobox)
- GFAP (glial fibrillary acidic protein)
- SNAI2 (snail family transcriptional repressor 2)
